# mononucleate monoseptate vegetative cell with anucleate compartment

Organism: Schizosaccharomyces pombe
Source: PomBase single-locus phenotype annotations

A physical cellular phenotype observed in the vegetative growth phase of the life cycle in which a cell contains one nucleus and one septum. The septum divides the cell into two compartments, one of which contains the nucleus.

Genes whose perturbation gives this phenotype (4):
- cbf11 (DNA-binding transcription factor, CBF1/Su(H)/LAG-1 family Cbf11): cbf11delta (deletion, microscopy) PMID:37288768
- cdc2 (cyclin-dependent protein kinase Cdk1/Cdc2): cdc2-as (amino_acid_mutation, Not assayed or wild type, microscopy) PMID:18303049
- nuc2 (anaphase-promoting complex TPR lobe subcomplex subunit Apc3): nuc2-663 (amino_acid_mutation, Not assayed or wild type, microscopy) PMID:8978689
- sds22 (serine/threonine protein phosphatase PP1 regulatory subunit Sds22): sds22-181 (unknown, Not assayed or wild type, microscopy) PMID:8978689

Further genes annotated to more specific terms (31):
- alp21 (tubulin-specific chaperone cofactor E)
- ase1 (antiparallel microtubule cross-linking factor Ase1)
- ask1 (DASH complex subunit Ask1)
- cdc16 (two-component GAP Cdc16)
- csc1 (FHA domain-containing protein)
- cut1 (separase)
- cut8 (nuclear proteasome tethering factor Cut8)
- cut9 (anaphase-promoting complex TPR lobe subcomplex subunit Cut9/Apc6)
- cwf15 (protein Cwf15)
- dad5 (DASH complex subunit Dad5)
- dhp1 (5'-3' exoribonuclease Dhp1)
- fas2 (fatty acid synthase alpha subunit Fas2)
- fft3 (protein Fft3)
- mal2 (kinetochore protein mal2)
- mph1 (dual-specificity protein kinase Mph1)
- nda2 (tubulin alpha 1)
- pch1 (P-TEFB-associated cyclin T Pch1)
- plo1 (Polo kinase Plo1)
- pog1 (DNA polymerase)
- ppc89 (protein Ppc89)
- prp16 (ATP-dependent RNA helicase Prp16)
- prp2 (U2 small nuclear RNA auxiliary factor small subunit, U2AF-59)
- rfc2 (DNA replication factor C complex subunit Rfc2)
- rna14 (cleavage and polyadenylation specificity factor complex subunit Rna14)
- rpn11 (proteasome regulatory particle lid subunit RPN11)
- rpn12 (proteasome regulatory particle lid subunit RPN12)
- rqh1 (RecQ type DNA helicase Rqh1)
- SPOM_SPAC11D3.06 (MatE family transporter)
- tbf1 (DNA-binding factor Trf1)
- toe3 (transcription factor)
- ubc11 (ubiquitin-conjugating enzyme E2-C Ubc11)

Identifier: FYPO:0007664
Synonyms: mononucleate monoseptate cell during vegetative growth; mononucleate monoseptate vegetative cell; monoseptate vegetative cell with mononucleate and anucleate compartments
Parent terms: is a mononucleate vegetative cell; is a septated vegetative cell
Child terms with annotated genes: inviable mononucleate monoseptate vegetative cell with anucleate compartment (31); mononucleate vegetative cell with mislocalized septum and anucleate compartment (6)
